Organism: Homo sapiens
Source: miEAA, NPInter mature

microRNAs (1):
- hsa-miR-106a-3p

microRNA set: RP11-218E20.3
